Gene set: Regulation of Inflammatory Response (GO:0050727)
Species: Homo sapiens
Database: Enrichr library GO Biological Process 2026
Set type: genes annotated to a Gene Ontology biological process
Resource: http://www.geneontology.org/

Genes (283):
ABCC1, ACE2, ACOD1, ADAMTS12, ADIPOQ, AGT, AGTR1, AHR, AHSG, AIM2, AKNA, ALOX15, ALOX5, ANXA1, AOAH, APOA1, APOE, APP, AREL1, ARMH4, ARNT, BCL6, BCL6B, BIRC2, BIRC3,
BRD4, BST1, C1QTNF3, CAMK2N1, CARD8, CASP1, CASP12, CASP4, CASP5, CCL1, CCL15, CCL3, CCL5, CCL7, CCN3, CCN4, CCR1, CCR2, CD200, CD200R1, CD4, CD47, CD69, CDH5, CEBPA,
CELF1, CLEC12A, CMA1, CMKLR1, CMKLR2, CUL1, CX3CL1, CXCL17, CYLD, DAGLA, DAGLB, DDT, DEFB114, DHX9, DNASE1, DNASE1L3, ELANE, ELF4, ENPP3, ETS1, EXTL3, FAM76B, FBXL2, FBXO3, FEM1A,
FFAR2, FFAR4, FNDC4, FOXP1, FPR2, FXR1, GATA3, GBA1, GGT1, GHRL, GHSR, GNA14, GPER1, GPR31, GPR4, GPS2, GPSM3, GRN, GSDMD, GZMK, HCK, HYAL2, IFI16, IFI35, IFNG,
IL10, IL10RA, IL10RB, IL12B, IL13, IL13RA2, IL15, IL16, IL17RA, IL18, IL18R1, IL1A, IL1B, IL1R1, IL1R2, IL1RAP, IL1RN, IL2, IL20, IL21, IL22, IL22RA1, IL22RA2, IL23A, IL33,
IL36R, IL36RN, IL37, IL4, IL6, IRGM, ISL1, JAK2, KLF4, LACC1, LETMD1, LGALS1, LILRA5, LPCAT3, LPL, LRFN5, LRRC19, MACIR, MAP3K8, MAPK13, MAPK7, MDK, MEFV, METRNL, MFHAS1,
MGLL, MGST2, MMP26, MMP3, MMP9, MVK, MYD88, NAIP, NAPEPLD, NFATC1, NFKB1, NFKBIA, NFKBIZ, NINJ1, NKG7, NLRC3, NLRC4, NLRP1, NLRP10, NLRP11, NLRP12, NLRP13, NLRP14, NLRP2, NLRP3,
NLRP4, NLRP5, NLRP6, NLRP7, NLRP8, NLRP9, NMI, NOD2, NR1D1, NR1D2, NR1H2, NR1H3, NR1H4, NR4A3, NR5A2, OSM, OTULIN, PARK7, PDCD1, PDCD4, PDE2A, PIK3AP1, PLA2G2A, PLA2G7, PPARA,
PPARD, PPARG, PPP1R13L, PRKCD, PRMT2, PRMT2IP, PROC, PSMA6, PTGER4, PTGES, PTGIS, PTGS2, PTPN2, PYCARD, PYDC2, RARRES2, RB1, RBX1, REG3A, RELA, RIPK1, RORA, S100A12, S100A8, S100A9,
SAA1, SBNO2, SELE, SELENOS, SEMA7A, SERPINE1, SETD4, SETD6, SHARPIN, SHPK, SIGIRR, SIRPA, SKP1, SLC39A8, SMAD3, SMPDL3B, SNCA, SNX6, SPATA2, SPHK1, STAT3, TEK, TGFB1, TIPE2, TLR2,
TLR3, TLR4, TLR7, TLR9, TMEM219, TMSB4X, TNF, TNFAIP3, TNFAIP6, TNFRSF1A, TNFRSF1B, TNFRSF6B, TNFSF14, TNFSF4, TNIP1, TRADD, TRIM45, TRIM65, TSLP, TTC1, TYRO3, UACA, UBAC2, UFL1, USP18,
VAMP2, VAMP3, VPS35, WNT5A, XCL1, XIAP, ZBP1, ZP3
